regulation of protein localization to cell division site involved in cytokinesis
Saccharomyces cerevisiae S288C, Gene Ontology annotations

Any regulation of protein localization to cell division site that is involved in cytokinesis.

Identifier: GO:1901901
Synonyms: regulation of protein localisation to cell division site involved in cytokinesis
Parent terms: is a regulation of protein localization to cell division site; part of cytokinesis
Aspect: biological process
Evidence codes: IMP mutant phenotype

Genes annotated directly (2):
- GLC7 (type 1 serine/threonine-protein phosphatase catalytic subunit GLC7): involved in, IMP (has input BNR1) PMID:26771880; IMP (has input BNI1) PMID:26771880
- REF2 (RNA-processing protein REF2): involved in, IMP (has input BNR1) PMID:26771880; IMP (has input BNI1) PMID:26771880
